Organism: Homo sapiens
Source: TransmiR v3, literature

Activated microRNAs (2):
- hsa-mir-146a: PMID 20098732
- hsa-mir-455: PMID 20098732

Repressed microRNAs (5):
- hsa-mir-1-1: PMID 20098732
- hsa-mir-1-2: PMID 20098732
- hsa-mir-133a: PMID 20098732
- hsa-mir-133b: PMID 20098732
- hsa-mir-206: PMID 20098732

Transcription factor: TNFSF12 (TNF superfamily member 12)
